# MYOG (myogenin)

Organism: Homo sapiens
Source: ChEA3 tissue library, colon
Content: genes co-expressed with the factor in samples of this tissue

Co-expressed genes (300):
PHB1P21 RP11-215G15.4 HMGN1P10 RBMX2P5 RP3-453I5.2 RPS2P35 RCC2P8 RPL7P27 CHCHD2P2 RP11-428G5.1 RP11-720N19.1 MCRIP2P1 PTP4A2P1 KRT18P23 ASZ1 CLEC4C RP11-364B14.3 KRT18P63 HNRNPA1P71 API5P1 TP53TG3C AC025750.7 RP4-801G22.3 AC009517.2 KRT18P26
MYL10 RP11-386G11.11 KRT8P15 RP11-120I21.3 MESTP2 PRSS55 ZNF474 AC016142.1 AC104981.1 AL133335.1 RP11-163E9.1 C5orf46 TRAV25 RPS14P4 RP3-509I19.1 RPL35AP15 FTLP17 CTD-2313J17.3 RP1-102E24.9 AC079809.2 RP11-760D2.13 EIF5P1 RP11-320N7.1 COX6CP6 RP11-728L1.1
GTF2F2P1 RP11-401E9.3 LYPD4 KRT18P46 KNOP1P4 RP5-828K20.1 ST13P19 RP11-136I13.1 RP11-757H14.2 ST13P16 SUPT4H1P2 RP11-457K10.2 RP1-172N19.4 RP11-272G22.3 ARF4P3 RP3-510O8.3 RPL23AP73 MAPRE1P3 RPL26P31 AC010240.3 EIF4EP3 AC010492.5 EIF1P5 CHCHD2P7 AC016700.4
RPL30P12 SUMO2P20 AF277315.13 RP11-745I13.1 RP11-626A5.2 AC016716.1 RP5-996D20.3 RP4-607J2.1 RP1-136J15.5 TUBB4AP1 LYPLA1P2 GTF2IRD1P1 RPS7P13 RP11-440G2.2 DRC5 MTND1P20 CICP5 S100A11P1 RP11-489C13.1 RP3-412A9.15 RP11-361F15.5 RP11-401E5.2 CTB-2L9.1 RP11-310A13.2 RP11-158I3.1
SNRPCP20 AC074121.4 BNIP3P8 CH17-53B9.2 RP11-1149M3.2 AC092664.1 XXYAC-YRM2136_A.2 PRELID3BP3 RP3-422G23.4 ATP5PBP3 DCLRE1CP1 BMS1P9 RP4-535B20.2 RP11-1O7.1 RAG2 FBXO36 GYG1P1 AC005229.5 SETP22 RP11-528A10.2 COX7CP1 CCT7P1 ABC7-42391500H16.4 UBA52P5 PPIAP28
AC004987.9 RP13-824C8.2 RP11-395P16.1 H2AZP4 LINC00266-2P RPS4XP10 THAP12P9 RPS24P16 RP11-183E9.2 ARGFXP2 MOG MTND2P16 SPDYE17 UBE2V1P1 RPL14P3 VDAC1P13 LSM3P2 CACNG3 DND1 KRT18P44 RP11-320A16.1 EIF3KP3 RP11-715J22.1 SLC39A2 CICP16
TUBB4BP2 HMGN2P36 SIGLEC11 RP11-462B18.1 RPL14P5 PDCL3P6 ETF1P1 AC015849.14 RP13-198D9.4 THAP12P2 TRIM61 RP11-367E12.4 NCALD RP11-629F19.1 KLHL30 RP11-1084J3.1 RP4-591B8.2 RP11-58A17.2 CHIAP2 RP11-533K11.1 AC005522.6 RP11-438P9.1 VDAC1P6 ZNF730 MIXL1
NPM1P38 PCDHGA10 RP11-64C12.3 SSX3 RP11-157L3.11 RP11-365F18.3 NDUFS5P3 NLGN4X CIMAP1C DEUP1 RP4-800M22.2 RP4-781L3.1 QRSL1P1 RP11-69M1.4 GYPE ASMT ENPP6 RP11-613C6.4 GRPR RP5-892G5.2 RP11-730G20.2 KCNH4 SLC60A2P1 LIPM HSPE1P10
PDZPH1P PABPC1P7 PSMA6P2 SMPD4P1 DUXAP7 RPL26P35 MYO5BP3 AC073055.2 RP11-348M3.2 KRT18P3 GGTLC5P RP11-193E15.4 RPS26P34 ATP5PBP7 SMCO1 GLRA1 RANP6 UBE2NL FDPSP4 DIPK1C MYL6P3 HSPA8P18 RP11-32P22.1 GABRA1 RPSAP48
RPS2P2 TAF7L SIGLEC8 KRT18P32 RP11-10G12.1 TMPRSS12 RP11-597G23.1 BTF3P7 RP11-296O14.1 LRRC4C HMGN1P17 CRYBB1 CTD-2535L24.2 WIPF3 ATP5MC1P6 RP11-397P13.6 RP11-51L5.3 AL022237.3 MRLN RP11-646D13.1 RP11-700P18.1 KRT8P32 IGKV2OR22-3 ATP5F1AP7 KATNBL1P6
AC008065.1 AC093142.2 SPATA17 PDE11A PPIAP25 PLD5 CFAP57 MRPS31P2 TOB2P1 GOLGA6L1 FDPSP8 IGKV1-17 RP11-141P6.1 NEUROD1 AC016894.1 TPT1P10 CTD-2325A15.3 TEX15 BMS1P16 PDILT RPL31P11 LIN52 GYG1P3 RP11-217O12.1 AC006014.7
CDC42P3 PATE2 EIF3IP1 MTND1P22 PSG3 C1QBPP2 NPM1P23 LMOD3 FSCN1P1 GAPDHP61 NCOR1P1 SLC30A7 LETM2 RPS7P7 RP11-22C11.1 TIMD4 CHTF8P1 RP11-568G20.2 SYT14 NDUFB9P2 ANKRD30B AC103563.2 PPEF1 TCERG1L RPS7P5
